# regulation of cytokine-mediated signaling pathway

Organism: Homo sapiens
Source: Harmonizome dataset GO Biological Process Annotations 2015
Set type: biological process

Any process that modulates the frequency, rate or extent of the cytokine mediated signaling pathway. (Gene Ontology, GO_0001959)

Genes (96):
LSM14A JAK2 IRF3 WNT5A SUMO1 IFNA21 AXL IFNA17 ZNF675 PIAS1 PALM3 RIPK2 MAVS AGPAT1 PRKN VRK2 F2RL1 FADD JAK1 HSP90AB1 IFNA7 RABGEF1 IFNA4 TREM2 PYCARD
IRF7 IRAK3 USP18 IFNB1 NLRC5 SYK CACTIN ROBO1 STAT2 TXK IL1RN NR1H3 SLIT2 APOA1 IL36RN ECM1 ANGPT1 IFNA5 IFNGR1 PADI2 PELI3 GFI1 PAFAH1B1 ADIPOQ GAS6
SOCS1 AGPAT2 IFNA8 EDN1 CDC37 IFNAR2 SOCS3 PTPN6 TYK2 IFNAR1 IRAK2 PTPRC IFNG MUL1 SPHK1 CAV1 IFNA2 HIPK1 STAT1 ADAR IFNA16 SLIT3 PXDN SIGIRR HPX
CD24 IFNGR2 CREBRF IFNA10 IFNA6 PTPN11 PTPN2 MED1 IRAK1 IFNA14 ZBP1 PPARG NR1H2 CD74 HIF1A PTPN1 CCL5 GSTP1 RFFL TRAIP SHARPIN

Link: http://amigo.geneontology.org/amigo/term/GO:0001959
